Organism: Gallus gallus
Source: Gene Ontology annotations
Aspect: molecular function
Evidence codes: IBA biological aspect of ancestor; IEA electronic annotation

Genes annotated directly (5):
- LOC776067 (E3 SUMO-protein ligase RanBP2-like): enables, IBA; IEA
- PML (PML nuclear body scaffold): enables, IBA
- PMLL (promyelocytic leukemia like): enables, IBA
- A0A8V0XNL9: enables, IEA; IBA
- RNF212 (ring finger protein 212): enables, IEA; IBA

Genes annotated directly: enables, IEA (5):
PIAS4, MUL1, TOPORS, SUMO3, NSMCE2

Further genes annotated to more specific terms (8):
UBE2I, PIAS3, LOC107054982, LOC101748577, ZMIZ1, ZNF451, TRIM28, ZBED1

GO term: SUMO transferase activity
Catalysis of the transfer of SUMO from one protein to another via the reaction X-SUMO + Y = Y-SUMO + X, where both X-SUMO and Y-SUMO are covalent linkages.
Identifier: GO:0019789
Parent terms: is a ubiquitin-like protein transferase activity
Child terms with annotated genes: SUMO conjugating enzyme activity (1); SUMO ligase activity (10)
